Gene list: PMC6547541-13059 2019 1713 MOESM2 ESM.xlsx-Betw DN-Unnamed 90
Species: Homo sapiens
Database: Enrichr library Rummagene signatures
Study: PMC6547541
Set type: gene sets mined from supplementary tables of open-access papers
Resource: https://rummagene.com/

Labelled down (11):
PIH1D1 TFE3 PRDM16 WDR1 SMARCD1 ZNF444 NUP85 TRAF7 ZBTB7A NR1H4 REL
